Organism: Drosophila melanogaster
Source: TransmiR v3, ChIP-seq

Level 1: binding at a predicted promoter (96):
- dme-bantam
- dme-let-7
- dme-mir-10
- dme-mir-100
- dme-mir-1001
- dme-mir-1003
- dme-mir-1004
- dme-mir-1007
- dme-mir-1008
- dme-mir-1012
- dme-mir-1013
- dme-mir-1015
- dme-mir-1016
- dme-mir-10404
- dme-mir-11
- dme-mir-125
- dme-mir-13b-2
- dme-mir-190
- dme-mir-2282
- dme-mir-2283
- dme-mir-2489
- dme-mir-2493
- dme-mir-2497
- dme-mir-2498
- dme-mir-2500
- dme-mir-2501
- dme-mir-2535b
- dme-mir-281-1
- dme-mir-281-2
- dme-mir-2a-1
- dme-mir-2a-2
- dme-mir-2b-2
- dme-mir-303
- dme-mir-306
- dme-mir-308
- dme-mir-310
- dme-mir-311
- dme-mir-312
- dme-mir-313
- dme-mir-33
- dme-mir-3641
- dme-mir-3642
- dme-mir-3643
- dme-mir-3644
- dme-mir-375
- dme-mir-4911
- dme-mir-4915
- dme-mir-4918
- dme-mir-4942
- dme-mir-4948
- dme-mir-4949
- dme-mir-4951
- dme-mir-4953
- dme-mir-4954
- dme-mir-4956
- dme-mir-4957
- dme-mir-4960
- dme-mir-4961
- dme-mir-4962
- dme-mir-4965
- dme-mir-4968
- dme-mir-4969
- dme-mir-4977
- dme-mir-4978
- dme-mir-4980
- dme-mir-4981
- dme-mir-4984
- dme-mir-7
- dme-mir-79
- dme-mir-929
- dme-mir-92a
- dme-mir-92b
- dme-mir-9370
- dme-mir-9372
- dme-mir-9373
- dme-mir-9374
- dme-mir-9375
- dme-mir-9377
- dme-mir-9379
- dme-mir-9380
- dme-mir-9382
- dme-mir-9383
- dme-mir-965
- dme-mir-966
- dme-mir-967
- dme-mir-970
- dme-mir-980
- dme-mir-982
- dme-mir-988
- dme-mir-991
- dme-mir-992
- dme-mir-995
- dme-mir-998
- dme-mir-999
- dme-mir-9b
- dme-mir-9c

Transcription factor: ZIPIC (Zinc-finger protein interacting with CP190)
